Curated Gene Ontology annotations of one organism
Evidence codes: EXP inferred from experiment; IDA direct assay; IGI genetic interaction; IMP mutant phenotype; IPI physical interaction; ISS sequence or structural similarity

(R)-citramalate synthase activity (molecular function, GO:0043714)
- cimA ((R)-citramalate synthase): enables, ISS

(S)-2-(5-amino-1-(5-phospho-D-ribosyl)imidazole-4-carboxamido) succinate lyase (fumarate-forming) activity (molecular function, GO:0070626)
- purB (Adenylosuccinate lyase): enables, ISS

3'-5' DNA helicase activity (molecular function, GO:0043138)
- recG (ATP-dependent DNA helicase RecG): enables, ISS

3-oxoacyl-[acyl-carrier-protein] reductase (NADPH) activity (molecular function, GO:0004316)
- fabG (3-oxoacyl-[acyl-carrier-protein] reductase FabG): enables, ISS

4-alpha-glucanotransferase activity (molecular function, GO:0004134)
- mgtA (4-alpha-glucanotransferase): enables, IDA PMID:1628664

5-methyltetrahydropteroyltriglutamate-homocysteine S-methyltransferase activity (molecular function, GO:0003871)
- metE (5-methyltetrahydropteroyltriglutamate--homocysteine methyltransferase): enables, ISS

ATP binding (molecular function, GO:0005524)
- ecfA2 (Energy-coupling factor transporter ATP-binding protein EcfA2): enables, IDA PMID:23359690
- ecfA1 (Energy-coupling factor transporter ATP-binding protein EcfA1): enables, IDA PMID:23359690
- purL (Phosphoribosylformylglycinamidine synthase subunit PurL): enables, IDA PMID:17154526

ATP hydrolysis activity (molecular function, GO:0016887)
- rgy (Reverse gyrase): enables, EXP PMID:18614530
- rad50 (DNA double-strand break repair Rad50 ATPase): enables, IDA PMID:21458667; enables, IDA PMID:25349191
- recG: enables, ISS
- ruvB (Holliday junction branch migration complex subunit RuvB): enables, EXP PMID:11478862; enables, EXP PMID:8626340

DNA binding (molecular function, GO:0003677)
- mre11 (DNA double-strand break repair protein Mre11): enables, IMP PMID:21937514
- rad50: enables, IDA PMID:25349191
- rplD (Large ribosomal subunit protein uL4): enables, EXP PMID:10698923

DNA endonuclease activity (molecular function, GO:0004520)
- mre11: enables, IDA PMID:20122942

DNA exonuclease activity (molecular function, GO:0004529)
- mre11: enables, IDA PMID:20122942

L-aspartate dehydrogenase [NAD(P)+] activity (molecular function, GO:0033735)
- nadX (L-aspartate dehydrogenase): enables, EXP PMID:12496312

L-histidinol-phosphate:2-oxoglutarate transaminase activity (molecular function, GO:0004400)
- hisC (Histidinol-phosphate aminotransferase): enables, IDA PMID:15007066

L-lactate dehydrogenase (NAD+) activity (molecular function, GO:0004459)
- ldh (L-lactate dehydrogenase): enables, EXP PMID:2318202

L-serine ammonia-lyase activity (molecular function, GO:0003941)
- TM_0356 (L-threonine ammonia-lyase): enables, EXP PMID:33938999

L-serine:pyruvate transaminase activity (molecular function, GO:0004760)
- TM_1400 (Serine-pyruvate aminotransferase): enables, IDA PMID:18156253

N6-(1,2-dicarboxyethyl)AMP AMP-lyase (fumarate-forming) activity (molecular function, GO:0004018)
- purB: enables, ISS

NAD binding (molecular function, GO:0051287)
- gap (Glyceraldehyde-3-phosphate dehydrogenase): enables, IDA PMID:7877172

NAD-dependent protein lysine deacetylase activity (molecular function, GO:0034979)
- cobB (NAD-dependent protein deacetylase): enables, EXP PMID:15780941; enables, EXP PMID:16905097

NADP binding (molecular function, GO:0050661)
- fabG: enables, ISS

O-acetylhomoserine sulfhydrylase activity (molecular function, GO:0051009)
- TM_0882 (O-acetyl-L-homoserine sulfhydrylase): enables, EXP PMID:28640457

RNA topoisomerase activity (molecular function, GO:0140226)
- topA (DNA topoisomerase 1): enables, IDA PMID:27257063

S-adenosylhomocysteine deaminase activity (molecular function, GO:0050270)
- mtaD (5-methylthioadenosine/S-adenosylhomocysteine deaminase): enables, IDA PMID:23968233

acetylglutamate kinase activity (molecular function, GO:0003991)
- argB (Acetylglutamate kinase): enables, EXP PMID:15342584

acetylxylan esterase activity (molecular function, GO:0046555)
- axeA (Cephalosporin-C deacetylase): enables, IDA PMID:21255309; enables, IDA PMID:22411095

adenosylhomocysteine nucleosidase activity (molecular function, GO:0008782)
- mtnN (5'-methylthioadenosine/S-adenosylhomocysteine nucleosidase): enables, ISS

agmatine aminopropyltransferase activity (molecular function, GO:0043919)
- speE (Polyamine aminopropyltransferase): enables, IDA PMID:17585781

alanine racemase activity (molecular function, GO:0008784)
- aar (L-alanine/L-glutamate racemase): enables, EXP PMID:28640457

alpha-galactosidase activity (molecular function, GO:0004557)
- galA (Alpha-galactosidase): enables, IDA PMID:24237145; enables, IDA PMID:25486100; enables, IDA PMID:26005928

cadaverine aminopropyltransferase activity (molecular function, GO:0043918)
- speE: enables, IDA PMID:17585781

calcium ion binding (molecular function, GO:0005509)
- hppA (K(+)-stimulated pyrophosphate-energized sodium pump): enables, IDA PMID:22837527
- axeA: enables, IDA PMID:22411095

carboxylesterase activity (molecular function, GO:0106435)
- estD (Esterase EstD): enables, IDA PMID:17466017

cephalosporin-C deacetylase activity (molecular function, GO:0047739)
- axeA: enables, IDA PMID:21255309; enables, IDA PMID:22411095

cobalt ion binding (molecular function, GO:0050897)
- corA (Cobalt/magnesium transport protein CorA): enables, IDA PMID:23425532

cobalt ion transmembrane transporter activity (molecular function, GO:0015087)
- corA: enables, IMP PMID:23425532

deoxyribose-phosphate aldolase activity (molecular function, GO:0004139)
- deoC (Deoxyribose-phosphate aldolase): enables, EXP PMID:17905878

diadenylate cyclase activity (molecular function, GO:0106408)
- disA (DNA integrity scanning protein DisA): enables, EXP PMID:18439896

diaminopimelate epimerase activity (molecular function, GO:0008837)
- dapF (Diaminopimelate epimerase): enables, EXP PMID:30548096

dihydroorotase activity (molecular function, GO:0004151)
- pyrC (Putative dihydroorotase): enables, ISS

fructuronate reductase activity (molecular function, GO:0008866)
- uxuB (D-mannonate oxidoreductase): enables, EXP PMID:22925190

geranylgeranyl diphosphate synthase activity (molecular function, GO:0004311)
- TM_0161 (Geranyltranstransferase): enables, IDA PMID:23493556

glucokinase activity (molecular function, GO:0004340)
- glk (Glucokinase): enables, EXP PMID:14553940

glucose-6-phosphate isomerase activity (molecular function, GO:0004347)
- pgi (Glucose-6-phosphate isomerase): enables, EXP PMID:33422670

glucuronate isomerase activity (molecular function, GO:0008880)
- uxaC (Uronate isomerase): enables, EXP PMID:22925190

glutamate racemase activity (molecular function, GO:0008881)
- aar: enables, EXP PMID:28640457

glutamate synthase (NADPH) activity (molecular function, GO:0004355)
- gltB (Archaeal-type glutamate synthase [NADPH]): enables, ISS

glyceraldehyde-3-phosphate dehydrogenase (NAD+) (phosphorylating) activity (molecular function, GO:0004365)
- gap: enables, EXP PMID:8508805; enables, EXP PMID:2271518; enables, ISS

glycerol dehydrogenase (NAD+) activity (molecular function, GO:0008888)
- gldA (Glycerol dehydrogenase): enables, ISS

glycerol kinase activity (molecular function, GO:0004370)
- glpK2 (Glycerol kinase 2): enables, ISS
- glpK1 (Glycerol kinase 1): enables, ISS

homoserine O-acetyltransferase activity (molecular function, GO:0004414)
- metAA (Homoserine O-acetyltransferase): enables, EXP PMID:16708165

hydrogenase activity (NAD+, ferredoxin) (molecular function, GO:0102220)
- hydC (Bifurcating [FeFe] hydrogenase gamma subunit): enables, EXP PMID:19411328
- hydB (Bifurcating [FeFe] hydrogenase beta subunit): enables, EXP PMID:19411328
- hydA (Bifurcating [FeFe] hydrogenase alpha subunit): enables, EXP PMID:19411328

identical protein binding (molecular function, GO:0042802)
- TM_0182 (Radical SAM core domain-containing protein): enables, IPI with UniProtKB:Q9WY26 PMID:25038785
- smc (Chromosome partition protein Smc): enables, IPI with UniProtKB:Q9X0R4 PMID:11983169
- TM_1287 (Oxalate-binding protein): enables, IDA PMID:15211523
- ftsH (ATP-dependent zinc metalloprotease FtsH): enables, IPI with UniProtKB:Q9WZ49 PMID:16484367; enables, IPI with UniProtKB:Q9WZ49 PMID:19955424
- folA (Dihydrofolate reductase): enables, IPI with UniProtKB:Q60034 PMID:10731419
- TM_0853 (histidine kinase): enables, IPI with UniProtKB:Q9WZV7 PMID:19800110; enables, IPI with UniProtKB:Q9WZV7 PMID:23954504
- tdk (Thymidine kinase): enables, IPI with UniProtKB:Q9WYN2 PMID:18073106
- corA: enables, IPI with UniProtKB:Q9WZ31 PMID:16598263; enables, IPI with UniProtKB:Q9WZ31 PMID:20637423; enables, IPI with UniProtKB:Q9WZ31 PMID:23112165
- ftsA (Cell division protein FtsA): enables, IPI with UniProtKB:Q9WZU0 PMID:22473211

inorganic diphosphate phosphatase activity (molecular function, GO:0004427)
- hppA: enables, IDA PMID:17605473; enables, IDA PMID:22837527

inositol 2-dehydrogenase (NAD+) activity (molecular function, GO:0050112)
- iolG (Myo-inositol 2-dehydrogenase): enables, EXP PMID:23441918

lysine racemase activity (molecular function, GO:0018113)
- TM_1597 (Lysine racemase): enables, EXP PMID:30548096

magnesium ion binding (molecular function, GO:0000287)
- hppA: enables, IDA PMID:22837527
- TM_1585 (D-glycerate 2-kinase): enables, IDA PMID:18156253
- wecA (Undecaprenyl-phosphate alpha-N-acetylglucosaminyl 1-phosphate transferase): enables, IDA PMID:18723618
- purL: enables, IDA PMID:17154526
- corA: enables, IDA PMID:23425532

magnesium ion transmembrane transporter activity (molecular function, GO:0015095)
- corA: enables, IMP PMID:23112165; enables, IMP PMID:23781956

manganese ion binding (molecular function, GO:0030145)
- TM_1287: enables, IDA PMID:15211523
- wecA: enables, IDA PMID:18723618

methylthioadenosine nucleosidase activity (molecular function, GO:0008930)
- mtnN: enables, ISS

nucleic acid binding (molecular function, GO:0003676)
- ssb (Single-stranded DNA-binding protein): enables, EXP PMID:16435371

ornithine racemase activity (molecular function, GO:0050157)
- TM_1597: enables, EXP PMID:30548096

oxalate decarboxylase activity (molecular function, GO:0046564)
- TM_1287: enables, ISS

phosphatidate cytidylyltransferase activity (molecular function, GO:0004605)
- cdsA (Phosphatidate cytidylyltransferase): enables, ISS

phosphopyruvate hydratase activity (molecular function, GO:0004634)
- eno (Enolase): enables, EXP PMID:7757011

phosphoribosylformylglycinamidine synthase activity (molecular function, GO:0004642)
- purL: enables, IDA PMID:17154526

phosphotransferase activity, alcohol group as acceptor (molecular function, GO:0016773)
- TM_1585: enables, IDA PMID:18156253

phosphotransferase activity, for other substituted phosphate groups (molecular function, GO:0016780)
- wecA: enables, IDA PMID:19442646

protein binding (molecular function, GO:0005515)
- hppA: enables, IPI with UniProtKB:Q9S5X0 PMID:22837527
- rpsG (Small ribosomal subunit protein uS7): enables, IPI with UniProtKB:Q9WZF8 PMID:19737520
- hisF (Imidazole glycerol phosphate synthase subunit HisF): enables, IPI with UniProtKB:Q9X0C8 PMID:21134639
- TM_0287 (ABC transporter, ATP-binding protein): enables, IPI with UniProtKB:Q9WYC4 PMID:22447242
- tig (Trigger factor): enables, IPI with UniProtKB:P38526 PMID:19737520
- ecfA2: enables, IPI with UniProtKB:Q9X1Z1 PMID:26052893
- mre11: enables, IPI with UniProtKB:Q9X1X1 PMID:21937514; enables, IPI with UniProtKB:Q9X1X1 PMID:21458667
- rad50: enables, IPI with UniProtKB:Q9X1X0 PMID:21458667; enables, IPI with UniProtKB:Q9X1X0 PMID:21937514
- cheA (Chemotaxis protein CheA): enables, IPI with UniProtKB:Q56311 PMID:16622408; enables, IPI with UniProtKB:Q56311 PMID:22355139
- TM_1360 (Response regulatory domain-containing protein): enables, IPI with UniProtKB:Q9X180 PMID:19836334
- ftsZ (Cell division protein FtsZ): enables, IPI with UniProtKB:Q9WZU0 PMID:22473211
- TM_0468 (Response regulatory domain-containing protein): enables, IPI with UniProtKB:Q9WZV7 PMID:19800110; enables, IPI with UniProtKB:Q9WZV7 PMID:23954504
- TM_1864 (HTH cro/C1-type domain-containing protein): enables, IPI with UniProtKB:Q9WZ57 PMID:20168300
- ecfA1: enables, IPI with UniProtKB:Q9WY65 PMID:26052893
- TM_1359 (histidine kinase): enables, IPI with UniProtKB:Q9X181 PMID:19836334
- fliM (Flagellar motor switch protein FliM): enables, IPI with UniProtKB:Q56312 PMID:16882724; enables, IPI with UniProtKB:Q9WY63 PMID:21673656; enables, IPI with UniProtKB:Q9WY63 PMID:22896702
- cheY (Chemotaxis protein CheY): enables, IPI with UniProtKB:Q9WZE6 PMID:16882724
- fliG (Flagellar motor switch protein FliG): enables, IPI with UniProtKB:Q9WZE6 PMID:21673656; enables, IPI with UniProtKB:Q9WZE6 PMID:22896702
- TM_0853: enables, IPI with UniProtKB:Q9WYT9 PMID:19800110; enables, IPI with UniProtKB:Q9WYT9 PMID:23954504
- TM_0288 (Uncharacterized ABC transporter ATP-binding protein TM_0288): enables, IPI with UniProtKB:Q9WYC3 PMID:22447242
- cheW (Chemotaxis protein CheW): enables, IPI with UniProtKB:Q56310 PMID:16622408; enables, IPI with UniProtKB:Q56310 PMID:22355139
- hisH (Imidazole glycerol phosphate synthase subunit HisH): enables, IPI with UniProtKB:Q9X0C6 PMID:21134639
- mreB (Cell shape-determining protein MreB): enables, IPI with UniProtKB:Q9X2H8 PMID:20168300
- ftsA: enables, IPI with UniProtKB:O08398 PMID:22473211

protein domain specific binding (molecular function, GO:0019904)
- cheA: enables, IPI with UniProtKB:Q56311 PMID:11799399
- cheW: enables, IPI with UniProtKB:Q56310 PMID:11799399

protein heterodimerization activity (molecular function, GO:0046982)
- fliG: enables, IDA PMID:22670715

protein homodimerization activity (molecular function, GO:0042803)
- galA: enables, IDA PMID:9741105
- hppA: enables, IPI with UniProtKB:Q9S5X0 PMID:22837527
- TM_1287: enables, IDA PMID:15211523
- hisC: enables, IDA PMID:15007066
- phoU2 (Phosphate-specific transport system accessory protein PhoU homolog 2): enables, ISS
- fliG: enables, IDA PMID:22670715
- phoU1 (Phosphate-specific transport system accessory protein PhoU homolog 1): enables, ISS

pseudouridylate synthase activity (molecular function, GO:0004730)
- psuG (Pseudouridine-5'-phosphate glycosidase): enables, EXP PMID:18591240

pyridoxal phosphate binding (molecular function, GO:0030170)
- hisC: enables, IDA PMID:15007066

racemase and epimerase activity, acting on amino acids and derivatives (molecular function, GO:0016855)
- TM_0006 (L-Ala-D/L-Glu epimerase): enables, IDA PMID:19000819

reverse gyrase activity (molecular function, GO:0160097)
- rgy: enables, IDA PMID:18614530; enables, IDA PMID:21051354; enables, IDA PMID:23209025

riboflavin transmembrane transporter activity (molecular function, GO:0032217)
- ecfT (Energy-coupling factor transporter transmembrane protein EcfT): enables, IGI PMID:23359690
- ecfA2: enables, IGI PMID:23359690
- ribU (Riboflavin transporter RibU): enables, IGI PMID:23359690
- ecfA1: enables, IGI PMID:23359690

sodium ion transmembrane transporter activity (molecular function, GO:0015081)
- hppA: enables, IDA PMID:17605473

spermidine synthase activity (molecular function, GO:0004766)
- speE: enables, IDA PMID:17585781; enables, EXP PMID:11731804

sym-norspermidine synthase activity (molecular function, GO:0050314)
- speE: enables, IDA PMID:17585781

tRNA-2-methylthio-N(6)-dimethylallyladenosine(37) synthase activity (molecular function, GO:0035597)
- miaB (tRNA-2-methylthio-N(6)-dimethylallyladenosine synthase): enables, EXP PMID:12766153; enables, EXP PMID:15339930

thermospermine synthase activity (molecular function, GO:0010487)
- speE: enables, IDA PMID:17585781

thiamine binding (molecular function, GO:0030975)
- TM_0486 (Thiamine-binding protein TM_0486): enables, IDA PMID:20471400

threonine deaminase activity (molecular function, GO:0004794)
- TM_0356: enables, EXP PMID:33938999

thymidylate synthase (FAD) activity (molecular function, GO:0050797)
- thyX (Flavin-dependent thymidylate synthase): enables, EXP PMID:19370033; enables, EXP PMID:12791256

uracil DNA N-glycosylase activity (molecular function, GO:0004844)
- tmung (Type-4 uracil-DNA glycosylase): enables, IDA PMID:10339434; enables, EXP PMID:11267830

xylan alpha-1,2-glucuronosidase activity (molecular function, GO:0033939)
- aguA (Alpha-glucuronidase): enables, IDA PMID:9044261

zinc ion binding (molecular function, GO:0008270)
- rgy: enables, IDA PMID:23209025; enables, IDA PMID:37204816
- metE: enables, IDA PMID:15630480; enables, IDA PMID:18296644

Gram-negative-bacterium-type cell wall (cellular component, GO:0009276)
- wecA: located in, IDA PMID:18723618

bacterial-type flagellum basal body (cellular component, GO:0009425)
- fliM: located in, ISS

cytoplasm (cellular component, GO:0005737)
- gap: located in, EXP PMID:8508805
- hydC: located in, EXP PMID:19411328
- rbgA (Ribosome biogenesis GTPase A): located in, ISS
- phoU2: located in, ISS
- hydB: located in, EXP PMID:19411328
- hydA: located in, EXP PMID:19411328
- glnA (Glutamine synthetase): located in, ISS
- phoU1: located in, ISS

encapsulin nanocompartment (cellular component, GO:0140737)
- TM_0786 (Ferritin-like protein): located in, IDA PMID:19172747; located in, EXP PMID:27224728; located in, EXP PMID:34815415
- enc (Type 1 encapsulin shell protein): located in, IDA PMID:19172747; located in, EXP PMID:34815415; located in, EXP PMID:33953921

extracellular region (cellular component, GO:0005576)
- pelA (Pectate trisaccharide-lyase): located in, EXP PMID:12443532

membrane (cellular component, GO:0016020)
- hppA: located in, IDA PMID:17605473; located in, IDA PMID:22837527

plasma membrane (cellular component, GO:0005886)
- yajC (Sec translocon accessory complex subunit YajC): located in, ISS
- ecfT: located in, IDA PMID:23359690
- ecfA2: located in, IDA PMID:23359690
- ribU: located in, IDA PMID:23359690
- ecfA1: located in, IDA PMID:23359690
- corA: located in, IDA PMID:23112165; located in, IMP PMID:23781956

'de novo' L-methionine biosynthetic process (biological process, GO:0071266)
- metE: involved in, ISS

DNA repair (biological process, GO:0006281)
- tmung: involved in, IDA PMID:10339434

DNA topological change (biological process, GO:0006265)
- rgy: involved in, IDA PMID:18614530; involved in, IDA PMID:21051354; involved in, IDA PMID:23209025

L-histidine biosynthetic process (biological process, GO:0000105)
- hisC: involved in, IDA PMID:15007066

cell wall macromolecule biosynthetic process (biological process, GO:0044038)
- wecA: involved in, IDA PMID:18723618

cell wall organization (biological process, GO:0071555)
- wecA: involved in, IDA PMID:18723618

cobalt ion transport (biological process, GO:0006824)
- corA: involved in, IMP PMID:23425532

double-strand break repair (biological process, GO:0006302)
- mre11: involved in, IDA PMID:21458667; involved in, IDA PMID:21937514
- rad50: involved in, IDA PMID:21458667; involved in, IDA PMID:21937514; involved in, IDA PMID:25349191

fatty acid elongation (biological process, GO:0030497)
- fabG: involved in, ISS

geranylgeranyl diphosphate biosynthetic process (biological process, GO:0033386)
- TM_0161: involved in, IDA PMID:23493556

glucuronoxylan catabolic process (biological process, GO:2000886)
- aguA: involved in, IDA PMID:9044261

glycerol metabolic process (biological process, GO:0006071)
- glpK2: involved in, ISS
- glpK1: involved in, ISS

glycoside catabolic process (biological process, GO:0016139)
- galA: involved in, IDA PMID:17323919; involved in, IDA PMID:24237145; involved in, IDA PMID:25486100

lipopolysaccharide biosynthetic process (biological process, GO:0009103)
- wecA: involved in, IDA PMID:18723618

magnesium ion transmembrane transport (biological process, GO:1903830)
- corA: involved in, IMP PMID:23112165; involved in, IMP PMID:23781956

negative regulation of phosphate metabolic process (biological process, GO:0045936)
- phoU2: involved in, ISS
- phoU1: involved in, ISS

negative regulation of phosphate transmembrane transport (biological process, GO:2000186)
- phoU2: involved in, ISS
- phoU1: involved in, ISS

obsolete cephalosporin C metabolic process (biological process, GO:1901266)
- axeA: involved in, IDA PMID:21255309

oxalate metabolic process (biological process, GO:0033609)
- TM_1287: involved in, ISS

polysaccharide metabolic process (biological process, GO:0005976)
- axeA: involved in, IDA PMID:22411095

protein homooligomerization (biological process, GO:0051260)
- corA: involved in, IDA PMID:23112165; involved in, IDA PMID:23781956

purine nucleotide biosynthetic process (biological process, GO:0006164)
- purL: involved in, IMP PMID:17154526

riboflavin transport (biological process, GO:0032218)
- ecfT: involved in, IGI PMID:23359690
- ecfA2: involved in, IGI PMID:23359690
- ribU: involved in, IGI PMID:23359690
- ecfA1: involved in, IGI PMID:23359690

sodium ion transmembrane transport (biological process, GO:0035725)
- hppA: involved in, IDA PMID:17605473

spermidine biosynthetic process (biological process, GO:0008295)
- speE: involved in, IDA PMID:17585781

xylan metabolic process (biological process, GO:0045491)
- axeA: involved in, IDA PMID:21255309

Organism: Thermotoga maritima MSB8
